Organism: Homo sapiens
Source: GenCC gene-disease validity submissions

Genes (1):
- SMAD4 (SMAD family member 4): definitive (autosomal dominant, ClinGen) PMID:9582123 PMID:10626800; strong (autosomal dominant, Genomics England PanelApp); strong (autosomal dominant, Labcorp Genetics (formerly Invitae)) PMID:2233136 PMID:9420335; strong (autosomal dominant, PanelApp Australia) PMID:15235019 PMID:16613914; 1 more

Disease: juvenile polyposis/hereditary hemorrhagic telangiectasia syndrome
Identifier: MONDO:0008278
